GO term: positive regulation of phospholipid catabolic process
Species: Homo sapiens
Database: Gene Ontology annotations
Description: Any process that increases the rate, frequency, or extent of phospholipid catabolism, the chemical reactions and pathways resulting in the breakdown of phospholipids, any lipid containing phosphoric acid as a mono- or diester.
Identifier: GO:0060697
Parent terms: is a positive regulation of lipid catabolic process; is a regulation of phospholipid catabolic process; is a positive regulation of phospholipid metabolic process
Regulates: positively regulates phospholipid catabolic process
Child terms with annotated genes: positive regulation of sphingomyelin catabolic process (2)
Aspect: biological process
Evidence codes: IDA direct assay

Genes annotated directly (1):
- APOC2 (apolipoprotein C2): involved in, IDA PMID:10727238

Further genes annotated to more specific terms (2):
- ENPP7 (ectonucleotide pyrophosphatase/phosphodiesterase 7)
- PRKCD (protein kinase C delta)
